microRNA set: double-strand break repair (GO:0006302)
Species: Mus musculus
Database: miEAA, GO Annotations indirect mature

microRNAs (77):
- mmu-miR-105
- mmu-miR-10a-5p
- mmu-miR-10b-5p
- mmu-miR-1192
- mmu-miR-124-3p
- mmu-miR-1264-3p
- mmu-miR-129-5p
- mmu-miR-136-5p
- mmu-miR-138-5p
- mmu-miR-140-5p
- mmu-miR-149-5p
- mmu-miR-150-5p
- mmu-miR-15a-5p
- mmu-miR-15b-5p
- mmu-miR-16-5p
- mmu-miR-17-5p
- mmu-miR-181a-5p
- mmu-miR-1843a-5p
- mmu-miR-1907
- mmu-miR-195a-5p
- mmu-miR-1971
- mmu-miR-1981-5p
- mmu-miR-1b-3p
- mmu-miR-291a-3p
- mmu-miR-294-3p
- mmu-miR-295-3p
- mmu-miR-301b-3p
- mmu-miR-302a-3p
- mmu-miR-302b-3p
- mmu-miR-302d-3p
- mmu-miR-3068-5p
- mmu-miR-3071-5p
- mmu-miR-3074-2-3p
- mmu-miR-3087-3p
- mmu-miR-30e-5p
- mmu-miR-3110-5p
- mmu-miR-3113-5p
- mmu-miR-322-5p
- mmu-miR-324-3p
- mmu-miR-328-3p
- mmu-miR-329-3p
- mmu-miR-337-3p
- mmu-miR-339-5p
- mmu-miR-3470b
- mmu-miR-3473c
- mmu-miR-34a-5p
- mmu-miR-362-3p
- mmu-miR-425-5p
- mmu-miR-452-3p
- mmu-miR-466d-5p
- mmu-miR-466f-3p
- mmu-miR-466h-5p
- mmu-miR-466i-3p
- mmu-miR-466i-5p
- mmu-miR-466j
- mmu-miR-466k
- mmu-miR-466l-5p
- mmu-miR-466m-5p
- mmu-miR-466n-5p
- mmu-miR-493-3p
- mmu-miR-495-3p
- mmu-miR-497a-5p
- mmu-miR-503-5p
- mmu-miR-5104
- mmu-miR-5119
- mmu-miR-5125
- mmu-miR-5127
- mmu-miR-590-3p
- mmu-miR-669m-5p
- mmu-miR-686
- mmu-miR-687
- mmu-miR-693-3p
- mmu-miR-706
- mmu-miR-709
- mmu-miR-717
- mmu-miR-7a-5p
- mmu-miR-871-5p
